Organism: Homo sapiens
Source: Harmonizome dataset GeneRIF Biological Term Annotations
Set type: biological term
Association: gene-biological term associations from literature-supported statements describing functions of genes
Measurement: association by literature curation

Genes (56):
PPARA, ABCG5, CETP, BRCA1, OSBPL1A, NR1H3, ABCA1, NFKB1, APOA5, NCOA1, NR1D1, NR5A2, MYLIP, MITF, DIO2, SREBF1, DHCR24, CRP, ABCG1, MPO, TGFB1, CYP51A1, NPC1, PPARG, CYP7A1,
FGF21, NCOR1, PLIN2, NR1H2, ENG, SMAD3, EDN1, RXRA, ANGPTL3, HTT, JUN, APOA1, FDFT1, AQP3, SULT1E1, ABCA12, APOE, PRKACA, ADIPOR1, APP, NR1I2, PLAC1, SCARB1, FSCN1, NR0B2,
E2F2, PPARGC1A, NAMPT, NCOA6, BARD1, SMAD2

Gene set: lxr
